Gene set: regulation of protein deneddylation (GO:0060625)
Species: Caenorhabditis elegans
Database: WormEnrichr library GO Biological Process AutoRIF Predicted zscore
Set type: genes predicted for the term from their co-expression with genes already linked to it

Genes (200):
ubc-9, egc-2, mif-3, psf-1, sam-4, cks-1, rbm-22, F07H5.10, eas-1, F14H3.5, rpb-5, act-2, dhfr-1, F25H2.4, Y39B6A.10, sao-1, ccm-3, Y106G6H.8, T28D9.4, pph-4.2, Y50D4C.6, atp-4, C41D11.9, Y4C6B.1, K05C4.7,
dss-1, emg-1, spat-1, zipt-9, blos-4, pal-1, R04F11.3, mag-1, rsp-6, T13F2.2, W06D11.3, htp-2, bcas-2, gras-1, idi-1, vps-29, cutc-1, ran-4, F49C12.11, dpy-30, K07A1.17, B0205.1, lin-37, daf-18, spn-4,
cyb-2.2, cpsf-4, otub-1, T23F2.5, C09G9.1, F54D10.5, F42A10.5, gld-3, prx-14, his-74, T04A8.8, F32D1.7, Y57E12AL.6, ubc-13, sur-6, rpt-5, clec-88, Y37E11AM.2, fath-1, K04G7.1, D2030.8, pas-6, ran-1, prom-1, D2024.5,
F48C1.5, C05C10.5, F09E5.11, F26F4.5, mex-6, pbs-2, ubxn-4, tdpt-1, rfc-3, rpb-7, pigu-1, tram-1, erh-2, F48A11.4, arv-1, C36B1.14, glb-26, ZC53.1, pbs-4, ZC155.4, rpb-8, F31B9.3, tost-1, F27D4.8, D1007.8,
C27H6.8, mff-2, C01G5.5, idhg-1, nyn-2, C25A1.1, bcl-7, haps-1, cyb-2.1, D1007.4, cchl-1, grp-1, prel-1, F26A1.1, dyrb-1, T01C3.2, F22B5.10, gln-6, gtf-2H2C, cfim-1, arl-8, pos-1, ubc-18, T12G3.6, F43G9.4,
xpo-2, ccz-1, mrg-1, let-70, taf-10, rsp-4, W02D3.4, rad-51, tbp-1, Y75D11A.3, snr-4, dscc-1, pigc-1, orc-2, rpt-4, ZK856.11, Y52E8A.2, par-5, mex-5, apc-11, pie-1, M01E5.3, npp-18, D2005.7, F41G3.6,
F35C11.5, wdr-4, Y73B6BL.23, tsp-12, C49C3.6, F47D12.9, ccnk-1, rpt-1, pph-6, mob-4, snr-2, ensa-1, ssna-1, dnc-6, R05H5.3, cyb-1, rnp-4, pbs-7, rpn-3, dlc-1, rpb-10, saps-1, M01E5.4, cdc-25.1, rbx-1,
C02B10.4, tag-321, fem-2, ced-2, pqn-51, anat-1, rpn-7, aos-1, dvc-1, spcs-2, slrp-1, dib-1, lin-54, F56F11.4, psf-3, tbb-2, B0001.4, evl-18, dnj-23, bath-41, nse-1, air-1, pgm-3, C02F5.13, snpn-1
